Set: PMC2957893__F3
Species: Homo sapiens
Database: Harmonizome dataset PFOCR Pathway Figure Associations 2024
Description: Genes in one pathway have complex "net" interactions, which should be taken into consideration when analyzing proteomics/genomic data (Pathway Figure Optical Character Recognition, )
Study: PMC2957893
Link: https://pfocr.wikipathways.org/figures/PMC2957893__F3.html
Set type: pathway
Association: protein-pathway associations extracted from figures in published literature
Measurement: association by literature curation

Genes (7):
- ATM (ATM serine/threonine kinase)
- CDK1 (cyclin dependent kinase 1)
- MDM2 (MDM2 proto-oncogene)
- CDH1 (cadherin 1)
- CDK4 (cyclin dependent kinase 4)
- PCNA (proliferating cell nuclear antigen)
- CDK6 (cyclin dependent kinase 6)
